Organism: Homo sapiens
Source: Harmonizome dataset GTEx Tissue Gene Expression Profiles (part 3 of 3)
Set type: tissue
Association: gene-tissue associations by differential expression of gene across tissues
Measurement: gene expression by RNA-seq

Low expression, continued:
CHTF8, ZNF394, ESYT1, PARP15, TSPO, PLA2G2A, HLX, SIVA1, IGKV2-29, RBM3, PCTP, TP53I3, SLC25A37, CLINT1, INPPL1, CYP11B1, TICAM1, MYO19, APEH, MIR202, RPLP2, AP5B1, RIOK3, SERBP1P6, ENGASE,
PFN1, COL6A2, P2RY10, WDR81, CFD, GATA6-AS1, PEX13, FTH1P1, RPL13, RPL18A, SPTY2D1, NCOA3, VARS1, KDELR1, GUCA2A, CLPS, RPL30P2, ITPRIP, SIGLEC6, IGHG3, RBM15, ANKRD36BP1, ZNF800, CNN2, MICD,
IDE, LINC01590, EIF3FP3, RNPEPL1, LRRC69, PIGHP1, EEFSEC, RPS3, ZNF784, SVIL2P, GTPBP2, MGAT1, ACOT9, POLG, OCLM, PTTG1P1, RCC1, ANO6, SAA2, MRPL49, SRBD1, HOMEZ, IGLV3-10, C6orf47, YBX3P1,
PKHD1L1, LRP5L, MPPE1, NUCB1-AS1, ALG10, RPN1, RPP14, AQP7P2, HNRNPA1P36, BACH1-IT2, IGHG4, MPG, SNORD10, KHNYN, IL7R, PARP12, ACY1, APRT, MGP, CCNG1, KDM5A, IGHG1, RPS29, SLAMF6, HLA-W,
ACSM3, ISM1-AS1, NHEJ1, DUS3L, ALG12, MVB12A, MUL1, WDR55, RPS20P14, RPL35P1, COL6A3, PSKH1, ATRAID, MRC1, TMEM131L, ALDH16A1, MAN2B1, SNORA6, MROH2B, IGHGP, SF3B5, IGLV3-21, CFLAR, APOL3, SERPINB1,
PFN1P1, BIRC3, PDF, MIR3605, TNFRSF12A, CLEC12A, POFUT1, LYST-AS1, POSTN, ZNF552, DDX12P, IGHJ3, ZDHHC7, CLEC1B, SLC43A3, IGLC7, OSR2, RPL35, ZDHHC12, PSMB1, AKR1C7P, GRN, ST3GAL1, PLEKHG6, GNS,
IGHV1-8, TMEM185B, MGME1, CTNS, ASB9P1, FASTKD4, PA2G4P4, HEXB, MIR4263, CAPN6, TMBIM4, RNA5SP82, NPR1, IGHV2-5, DHRS4L2, WDR45, HOOK3, SQSTM1, H2AJ, TRAM2, RPL19, DDOST, MEGF6, CD28, IGLV2-8,
LINC00989, IRF1, ANKRD61, EXOC3L2, AOC4P, IGLV3-27, MPST, SUCLG2, SNORD21, EIF4EBP3, TMEM39A, ZBTB40-IT1, HIC1, TBL3, TRAV36DV7, AOC3, DDX18P1, PARP9, SLAIN2, TRAV8-6, SLPI, DPT, CD93, AQP7P1, D2HGDH,
TTN-AS1, ABCB7, RPL10A, SVIL, METTL1, ACSM2B, CAPN12, SNHG5, EIF3M, MARK2P8, TOR3A, NOL10, RPL12P4, LINC00963, CPA1, NAPRT, RANP3, FAM241A, MTHFD2P7, GANC, SEC31A, TPSB2, SHKBP1, TMEM109, TMEM101,
NOP16, LCK, GMPPA, PRSS1, IMPDH2, ASF1B, YBX1P1, GLYCTK, NAMPTP1, RPS13, BAIAP2L1, CLCF1, PACSIN2, RPL27, IGHV3-9, VCL, YOD1, ACTG1P3, RPL11, CCL11, COL1A1, MRM1, EEF2, CCDC71L, POLM,
IGLC3, HBP1, WARS2, IGHE, COQ2, SAA2-SAA4, PIGT, FBXO46, PLIN2, RRAS, SPINK5, PRDX4, NPR3, IGKV1-39, OR7E66P, FTSJ3, PHC3, IGKJ5, IGLC1, IGKV1-5, FAM25A, RCN3, BYSL, TNFSF10, IGLL5,
LAX1, IGLV3-19, ARHGAP17, SNORD16, PMPCB, SIGLEC1, ETV6, SERBP1, CREB3L2, AOX1, RPS18, DNM2, DDX19B, PXN, GBE1, PLOD1, HELB, STEAP1, ZNF586, IGLV3-25, CFHR3, SEC24D, PLEKHA8P1, CXCR3, PRKD2,
LUM, ZBTB37, ZNF511, TAC4, NSUN2, CTDP1, SFT2D2, VEGFA, BTF3, RGP1, RPS14, UQCR11, SNORD68, BLVRB, MFAP2, BMF, MMP2, TRAV1-2, WDR46, EIF2S3, CD40, TBC1D8, ERAP2, IGHV4-61, CTSG,
RPL7AP11, DERL1, CARD6, TMEM236, LINC00944, IL13RA1, DPYD, RBM44, ZC3H10, PYHIN1, TFB1M, LATS2, METTL23, WNT11, NDC80, GSDMD, ZXDC, VASP, TCIRG1, PBDC1, TCF21, WDR77, CALCOCO2, IGKV1D-16, ARHGEF19,
PMEL, POLR2L, GABRR2, SNRPGP4, SGSH, IGHJ5, NEDD4, IGKV6-21, SPINK1, IGKV1-9, IGHV3-30, ORAI1, GAPDHP38, SZRD1, B3GNT8, INMT-MINDY4, MARCKSL1P1, BSCL2, EIF4G1, COL5A1, IGKV3D-20, RPL14, COG3, RNF213, MIR1282,
PSME4, PRG2, SIT1, ELK4, IGLV8-61, ZPR1, SCARA5, IGHG2, MRRF, IGKV1OR2-108, TXK, PTGER2, TSSC4, SCYL3, ZNF598, CTAGE1, LGMN, BTN2A3P, EIF3D, ARHGEF19-AS1, NUDT13, IGKV2-28, ACP5, LOC100421166, CFLAR-AS1,
IGHV1-46, RPL41, BTF3P6, IGHV3-13, TRBV7-3, PTCD1, YIF1A, ARF6, NFKBIZ, BCKDHA, TUT7, TAPBPL, IGKV3-11, HLA-G, IGKV3-15, ACCS, HCG9P5, MGST2, MXD3, ITK, ITLN1, IRAK1, CWC25, PXN-AS1, SOCS3,
CAT, IGHV3-33, CNOT1, SNORD35A, FPR3, UBIAD1, UBE2V2P3, IGHM, DDI2, TGFBR3, FBXL12, TMEM187, CKAP4, ABCC3, TPRG1, CD3D, ALG11, LOXL1, GFI1, EIF2A, RPS8, CANT1, A4GALT, IFITM2, ASXL1,
PYROXD1, IGLV10-54, HAUS8, ADRM1, IGLV5-45, CARS2, EIF2AK3, IGLC2, RUNX1, GAS2L3, IGHEP2, SERF2, MIPEP, NIP7, RHBDD1, ECE1, RTRAF, PTBP1, SPG11, GPR171, IGHV3-23, TMEM102, PTPN2P1, SLC26A6, TPRG1-AS1,
IGKV1-17, PRSS3P1, ABHD15, PSMD9, MTHFSD, CHST14, H1-2, STAB1, TMCO4, GPANK1, SNORA52, MCCC2, GZMK, FYCO1, GLYCTK-AS1, IGLV4-69, SYVN1, FCN3, PGAM1P11, IGLV7-46, GPR174, IL2RA, TADA2B, ACKR4, DSG2,
SCNN1A, GALK2, TM4SF4, PRMT2IP, CASP8, TMBIM1, SELENOS, HOTAIRM1, ITGB1P1, RPIA, SLC29A1, BFAR, POR, SLC4A2, IGHV4-34, FABP4, MIR3614, SLC12A4, ETS1, CTNNAL1, EDN2, TMEM82, TRAM1, SLC5A9, TRBV9,
RPL13AP25, LMAN2, G3BP1, LBX2-AS1, FMOD, RPL30, MRM3, PIM1, RNH1, APOL1, IGLC6, SNORD83A, ANKRD10-IT1, MLYCD, NFIL3, PSMA3, RPL14P1, IGHA1, PLAU, SERTAD1, HSPG2, LRG1, RPL5P34, PCBP1-AS1, IL6R,
TIMP1, IGFBP2, FAM47E-STBD1, ACOX3, RALGAPA2, SSR3, CHPF2, MAS1L, RPL10AP6, SNORA71A, PPCDC, MICA, ST6GALNAC4, LY9, MDFIC, PDIA6, VRK2, IGFBP4, SIX5, IGLV1-44, TAGLN2P1, VCP, S1PR2, SLC2A9, RAB20,
HMG20B, RDH14, MANCR, C1R, TEX261, TMEM120A, RDH5, LOC401913, TCEA3, AMHR2, ANO9, DDX60L, MCEE, STING1, PARP4, TBX21, NUCB1, LCOR, SUCLG2P2, TARS1, WDR4, MAP3K14, SHLD2P2, LRRC42, CD2,
MIR214, IGLV1-51, MMP14, REST, IGHV4-39, LRP5, BRMS1, COL1A2, HSF1, ZNF10, GBP2, TFPI, STAT6, IGKV3-20, TAGLN2, MRPS18B, HLA-H, KRT8P33, CCR7, OR7E94P, ASB9, ACADVL, NAMPT, PLIN4, HSD3B7,
CLIC1, NAT1, KARS1, SDR42E1, ERP44, DYRK2, SP1, TRIM5, DNM3OS, IGHV3-11, MBNL3, SNRPD3, FUOM, SLC22A1, TRIM21, PSMA7, RPL36AL, IGHV6-1, ABHD14B, ORAI3, TMED9, LOXL4, SLC38A10, MFAP4, HELZ2,
KLHL36, PPIC, CNOT12, TEAD2, IL17RC, SLC35F5, CAPN1, FAM111A, UBAC2, STT3A, CARD10, ELL, OSTC, C1S, STN1, ABCC1, HLA-C, GPX3, SLC67A1, NEDD1, SLC25A24, LAMB2, TXNRD3, AP3M1, PCSK7,
COL18A1, MAFK, TLCD2, TRADD, SRPX2, TFB2M, AQP7P4, MIR3916, AGTR1, DIAPH1, POLR1B, TPRG1-AS2, TMEM150A, EXT1, TEAD3, C1GALT1C1, MIR671, FARS2, FAM234A, CALR, CD1A, TGIF2, UBA7, APOBEC3F, SPRY1,
RXRA, PHLDB2, DNAJC3, HES1, PDIA3, SERPING1, FZD4, IER3, RNA5SP290, ATP7A, NXF3, PDIA4, CTSD, TROAP, IGHJ6, PPP1R13L, MRPL37, TNFRSF14, APOBEC3D, TTI1, LYVE1, PTPN1, TMEM35B, PES1, RBM12B,
BCOR, RCL1, CELA3B, COPB2, CD300LG, RIPK3, DNAJC14, LIMS3, HDAC1, FERP1, TDG, TMEM179B, UFD1, UBQLNL, NT5C, ARPC1B, BNIP2, CUL4A, HAT1, TTF2, FDPSP2, TMEM37, LAPTM4A, TSKU, YTHDF2,
SGF29, MANF, TRAV23DV6, FPGT, RBMXP2, CCNT1, OMA1, HMGB3P14, DDTP1, IGKV1-13, PLEKHA4, OS9, FBLIM1, COL4A2, TRIP11, RBPMS, RSL1D1, OR2A2, RYK, OGFOD3, ITGB1, CD3E, DDB2, DNASE2, GAS6-AS1,
COL4A1, C8orf82, REG1A, MUC21, BACH1, KRT8, IGHV3-49, HEXA, TMEM258, EIF3F, PNKP, RPS18P12, MCOLN2, CTSC, ATF4, SND1, HEMK1, MLANA, GANAB, MBOAT1, ACP6, SNORD12, COL4A2-AS1, ARR3, GHR,
TRGV5, RNF31, COQ10BP2, HAL, LTBP4, RPL5, MYDGF, PDIA3P1, PSMB10, IGKV1-16, SLC38A4, IER2, GCSAM, IGKV1D-13, IGKV1-33, HCG4P5, SNORD48, TOR4A, TTC23, CCN2, FAM86C1P, TAF8, PTX3, MTHFD2, RIPK1,
PGAM1P5, YBX1P10, NME2P1, SEC61G, IGKV1-27, SLC35C1, SERINC2, IGLV3-1, MIR593, CREB3L4, SNORA5C, AHR, IGHV2-26, AKT1S1, ODC1, SPRR2E, CDC37P1, CDC42P5, NANS, SPSB3, PLEKHH3, PLEKHG2, SSR4, JUP, TMEM161A,
ABHD4, MYD88, PHB1, DYNLT1, ZNF792, SERPINF1, BTBD19, COPB1, PARP10, MIA2, CASP6, PSMD6, CTAGE4, UGDH, SIGLEC17P, ASB16-AS1, PCYT1A, TRBV4-1, RPS6KB2, CIB1, IGKV1-12, IGKV2-24, VMP1, PHETA1, CRP,
APOA4, IL10RB, FOXD3, DHODH, PRKAR2A, GTF3C3, STIMATE, SYNCRIP, PPIB, LOC100419834, MAF1, IFITM3, FMO4, MIR4454, ARFGAP3, EDEM2, GP2, INTS9, EIF3K, RRBP1, PRKD3, EHBP1L1, CCN1, TUBB6, SLC6A16,
SINHCAF, GTSF1L, XCL2, KCNJ8, CHCHD5, RPS12, NECTIN2, GPRC5D, C14orf93, HOXD9, LIF, ERP27, RRP36, MOGS, GNL3, NXT1, SUMF2, TRAV17, NID2, HAAO, NCSTN, RLIMP1, MXRA5, SIK1, DDX50P1,
ADPRH, RIPOR3, WBP1L, NLRC5, H2BC12, SMARCE1, NUDT16L2P, GPX7, RAP1AP, AKAP17A, GAPDHP62, ZNF700, MED18, MED16, DSE, REXO2, PROSER3, TINAGL1, RRP9, REG3G, EMILIN1, IQGAP2, SYPL2, PCOLCE-AS1, RPS25,
SPDYE2, SCO1, MTFR1, SLC51A, FUCA2, TMEM204, KLF6, SLC9C1, AVPR1A, BACE2, IGHV1OR15-1, IGHV2-70, TRABD2B, SLC50A1, TENT5A, LINC00543, SYS1, UBASH3A, ZMYND19P1, CMTR2, IGHV3-53, RPL27A, PPP6R3, ARNT, ICOS,
SSR2, S100A11, SYDE2, EMD, NAGA, ALPK1, RPS10P16, IGHV5-51, IL23R, COL4A2-AS2, CD46, ACTN1-DT, MCM8, UBL7-DT, TRPT1, TRAV4, EFNB1, PNLIP, FHL3, EPHA2, RPL15P3, FTLP15, IGHV1OR15-3, PLSCR1, BTAF1,
CTSA, RAB38, POLR3D, UBA52P5, BICC1, PHC2, RPS19, C4BPB, PLGRKT, CRYZ, NIBAN1, GIPC2, PPIL2, MOV10, CHEK2, TWIST2, IGHV3-20, IL20, NRM, RHOD, CCDC102A, CMTM6, CD58, IGKJ3, PLEKHF2,
RPS23P8, RCC1L, CALU, IGHV1-18, DYNC2I2, PGGHG, SLC23A3, SHQ1, NFATC3, GDAP2, APOBEC3B, ZC3H3, PPM1G, TEN1, ECH1, LARP4, FHOD1, IGHV1-2, KRR1, TTI2, HS1BP3, KRT10-AS1, F13A1, MIR10A, APOBEC3C,
HPS6, STEAP3, KCNK6, RPL22L1, MIR762, RNPEP, PCBP2, MGAT2, FLT3LG, ASCC3, APH1A, TEAD4, RWDD4P1, RPS23, UIMC1, ADPRM, DCAF12, ASL, TMEM259, NUDT19, EVC2, SEC24C, RBIS, LINC00482, KRT8P32,
IGHD, ZFP36L1, ABCB5, MTCP1, UBE2D3, MIR3648-1, IGLV7-43, HCP5, ELANE, SNHG3, DCUN1D3, KRT13, IGLV2-23, ATPAF2, PSMA1, GPX8, VMAC, GDF3, FLAD1, IGHJ4, BAG6, F10, TRBV23-1, IGF2, LTB4R,
KLF2, CHMP4C, KRT8P14, TRIM6, FOXD2-AS1, CCDC50, CT83, IGKV2D-29, GPC3, AUP1, TRPM7, DAP, CXCL12, IRF4, MIR4258, CTSZ, LRRFIP1P1, PAFAH2, CD96, ZNF395, CDC42EP5, SDF2L1, IGHV4-59, MAFB, MYBL2,
SNRPEP2, FAH, GCDH, ENPP1, SPRR1B, NPM1P39, TMEM11, FAM30A, SLC8B1, RBMS1, LAMB1, POLL, CILP, ZNF282, WBP1LP2, APEX1, USO1, SPDYE1, GZMA, ERVFRD-1, MOCOS, HLA-B, WDR1, NR1H2, PPP4R1L,
APOL6, CKS1B, FBL, GDI2, TRAF7, AURKAP1, ARHGEF35, CTRB1, B4GALT4-AS1, CREG1, TMEM106A, ZNF526, PSMB8, FCRL5, SLAMF7, IFI35, AKR1B10, LAMC1, SDHAP2, CHIC2, DDX10P1, NACA, PCOLCE, CPT1A, CD3G,
GKN1, ZNF839, HDAC7, TMEM138, ENTPD7, IGLV2-18, CSTF1, IGHV3-48, TMED5, IGLV3-12, PRELID2, SNORD12B, RECQL, MGMT, CD99, GSPT1, PATL1, CTSW, KRT18P7, RAB27A, LRBA, IGLV6-57, SMAGP, FILIP1L, TRIM25,
CMKLR1, CXCL9, ZNF816-ZNF321P, TCIM, LIMS1, ADAMTS15, FAM114A1, OSMR, RAF1, PLAGL1, ITIH4-AS1, RPS7P1, RPS5P2, HDGF, ENG, ACAD10, MRPL45, OSBP, AKR1C8, DPP4, SUMF1, RBP5, DMAC2, PROSER2, MSH5,
IGHV3-7, SOCS1, GLMP, LYPD2, IGHV3-64, OXER1, IGHV3-21, PML, RPL7P57, ZNF410, EIF2S2, ARHGEF34P, SNAI2, NPM1P27, DHRS3, CEACAM1, FBLN5, MCM5, KLK13, ATP8B1, MIR199A2, C7, CTRB2, MACC1, CD36,
DDX47, HLA-F-AS1, TTC39B, EFCAB13, LRRFIP1, ASPN, RARS2, EIF3E, PVT1, TRAV3, TIRAP, ADAMDEC1, MYL9, DNASE1L1, EIF4BP6, RPS7, LAD1, CAVIN3, RPRD1B, SECTM1, TRAV19, PDSS2, SERPINA5, SNRPC, GKN2,
NADK2-AS1, ATF1, DPH2, ZW10, MYL6, CYP4F12, AQP7P3, ATP8B3, TSEN34, IL36A, MIR4668, CYB5R1, HFE, RBM8B, GPBP1L1, FIGLA, EVA1B, ELOA, SYCN, COX6CP1, EFCAB14-AS1, MBD2, OR7E12P, EFNA4, IGHV3-66,
BAK1, SNORD32A, OR2A1, BTF3P12, REG1B, UGT2A3, DNAJB12, TRIM39, SFXN2, AKAP8, IRF3, WDR43, MRPS12, OR2A14, EFCAB8, RNU1-22P, IGHV3-43, IGHA2, BCAM, MALSU1, UBE2FP1, CCN4, HMCN1, PSMA4, CD248,
DPM1, JCHAIN, TBXA2R, FRMD8, SNORD35B, CITED2, C1QTNF1, PARP14, GLB1, RPL5P4, CEACAM16, DCAF5, MAMDC2, SMC5-DT, NOD1, FLNA, IDO2, SLURP1, NBEAL2, PKDCC, E2F4, IVL, SNORD83B, TMLHE, PDGFD,
PNLIPRP1, GAA, KMT2B, MAP3K8, TRAV8-4, AKAP4, CDKAL1, RNA5SP217, NMI, DOCK6, OR56B4, PHKA2, AURKB, EIF4A3, KDELR3, CTAGE15, HNRNPH1P1, CPXM1, SERPINF2, CARD8, OR2A7, POLD1, RAB32, SLX9P3, FUCA1,
POFUT2, HM13, UBE2G2, RASSF9, NPM1, PPA2, RPL23A, DPP3, RPL29P19, RAP2C, TMEM255B, NOAZFP, IGLV1-47, COPG1, RPL7, CSF2, COL14A1, DPH5, OR5K1, BTN3A2, FAU, RPL41P1, CCNL1, PHF8, POLD2,
B4GALT4, BET1L, EIF4EBP2, TGFB1I1, PSME2, ATP11B, IGLV4-60, PSME2P2, RAVER1, OOEP, SNX29P1, ROMO1, LACTB, ANGPTL1, ADM, EIF4BP3, YWHAQP6, GVINP1, S100A10, AKT1, NRP1, TWNK, RPS7P10, GALK1, TRABD,
ILK, KANK2, TMEM89, DHX32, NADK, IRF2, TMA16, ZNF264, SNORA71B, SNRPG, SDF4, ANGPTL8, POLG2, ZNF563, EIF4B, FHIP1B, URB2, BTG2, DDIT4, SLFN5, MCOLN3, IGHV4-55, COPZ2, BCS1L, ENTR1,
YME1L1, CDC42EP3, MCM10, PSORS1C3, ARF4, SNORA3B, KIFC1, M6PR, YTHDF3, BMP10, IFIH1, LPP, LARP4B, SRP54, LILRA6, N4BP2, MRPL39, ZNF79, ZZEF1, WDR3, NIT1, AICDA, IGHV3-15, NOC4L, NFATC1,
KCNMB3, IGKV2-30, PSMD13, IRAK4, SLFN11, UVSSA, ATG16L2, MTAP, KDELR2, RPL35P2, FKBP11, HYAL1, UBN1, IKBIP, MEF2B, ZNF557, SNHG17, BORCS6, AAMDC, TRIM28, HOXB3, MED11, CXorf49B, NEXN, ABRAXAS1,
RBPMS-AS1, PROCR, UBE2CP1, MMP1, NUP160, IKZF3, GRAP2, CYB561A3, PELO, SLC39A7, TTC31, RBM4, MRPL32, GATA5, DCP1B, DUTP2, LSG1, LINC00339, NFYC, POLR2D, EIF4BP7, H2AC20, ENPEP, ESR2, DENND2D,
PDK4, REM1, RPS24, OLFML1, GORASP2, ALDH1B1, OR2AO1P, SP110, FAM111B, LGALS7B, OSER1, P3H1, LRRC3, LGALS2, C11orf24, FSTL1, HOXA1, ZFAND6, TGFB1, PKD1L1-AS1, RPL12P2, SEC14L1P1, TMEM127, UGT1A10, RLN3,
RNASE7, NOP2, GOLGA1, LYPLA2P1, MIF4GD, TAPBP, ECI1, IARS1, FADD, KRT8P3, SLC30A7, APOBEC3B-AS1, TNFAIP8, B2M, GTPBP10, NOP10, SOD3, RIC1, GAS1, ITGB3, NUB1, SLC33A1, RPS11P5, BTG1, ZNRF2,
SPINK7, CPED1, UBQLN3, PRMT5, GSTP1, MIR210, HLA-A, LTBP2, HECTD3, SPR, PTGES3P1, TAF12, RNASEH2C, SLFN12, MIR611, CTAGE8, LENG1, CRCT1, ACACB, ARHGEF15, RAB5IF, RPL10AP2, RPUSD4, MYL12B, PDXDC1,
SNX18P16, SIPA1, RALY, TRBV6-5, SHLD2P3, IGKV2-40, RNFT1P2, DEFB124, FOXN3-AS1, LRIG3, WHAMM, SLC25A38, CYP4B1, DDX52, ANPEP, HOXB2, CATSPER2P1, RTCB, AKR1A1, CYB5R5, TRAV26-1, VCF1, FCER1A, NSUN4, TPR,
ELAC2, OR7E47P, BRCA2, SACK1F, CLN3, WDR36, CHCHD3, TATDN2P2, TSPAN4, PI4K2B, MIR4497, PRF1, SLC35D2, C3orf52, LYPLA1, SLCO2A1, CEACAM7, NR2F2, TRPC4AP, RTL3, PDLIM7, AJUBA, CLEC4C, LPIN3, ZNF672,
HSD3B2, SPATA1, UBE2Q2P1, DDX11, ANXA5, AIMP2, RNA5SP434, SPG21, INO80E, LTV1, TIMM23B-AGAP6, HMGB3P4, JTB, MIR761, FAM117A, FCGR2B, NBPF18P, IGFBP7, IGHV4-4, GBP3, BLOC1S5, GUSB, RNF149, EEF1B2, SAMD9,
TYRO3P, HCG4P11, MAP3K7CL, DDX60, C1orf56, CLDN7, FES, KLK12, TFF1, KRT4, IGLV2-33, IGHEP1, RPAP2, FST, MSRB1, SNORD23, NEURL2, SLC12A7, RNA5SP507, TOP1MT, EML3, MZB1, OXSR1, METRNL, CCDC174,
TBC1D2B, PRSS3P2, INE1, RPL24P4, UAP1, PRKAA1, CCDC107, BKGD, ARSD-AS1, FAUP1, RPS24P12, CNPPD1, USP19, TFF2, SLC39A14, MIR636, LINC00677, SNORA16B, TRAV27, RPL35A, ITIH1, METTL22, GH2, NOA1, LMF2,
INTS6P1, RPL37P2, RPL18, UBA52, YIPF3, PAPPA, COX10, TSKS, MED20, E2F8, GOLGA6L3P, LINC00954, IGHV1-3, NOM1, MFSD1, USP38, ICAM4, IGKV6D-21, PTGER4, CLDN23, NDUFB4P1, EFL1, NPHP3-AS1, ZG16, GTF2IRD2B,
GID8, COL15A1, LBX2, CCDC61, ABT1, ARHGEF5, CCNK, FCN1, RBM28, HK3, NXF1, SHLD2, SF3B1, ARHGEF1, SH2D2A, EDA2R, PCOLCE2, KCTD11, PSMB3, SNX18P15, IGLV1-40, ITGB5, ARSD, GFER, GOLGA6L5P,
CCDC97, DOT1L, MIR548AA1, CORO1B, MORC2, REG1CP, PSMF1, TSC22D3, IL4R, MIR590, C20orf141, LEPROT, LINC00892, ZNF561, SDHC, TMEM43, SETP20, CRYBG1, CD79A, SKIC2, RPL6, PRSS23, HOXA-AS2, DAD1, RPS4X,
NPM3, TUFM, PSMD6-AS2, ETHE1, PLOD3, LGALS8-AS1, MIR4273, NOL11, RPL21P65, EEF1B2P3, VANGL1, SLC66A3, IGLV9-49, ZC3HAV1, ALKBH1, KRI1, CHRNE, NLRP12, ATG2A, KIR3DL2, KLF11, RPS11, P2RY2, PEAR1, KCTD9,
GOLGA8N, ERF, SERPINB3, MRPS2, TRAV29DV5, NEMP2, C5orf63, EDEM1, HAUS4, FHIP2A, LAMP1, GNG12, SPNS1, MTMR14, HOXB4, ITPR3, SLC27A3, ZC3HAV1L, TNFRSF10A, NR2F2-AS1, RPL6P27, LINC00324, PUS3, RPL26, TM4SF1-AS1,
MAPK14, SCN4A, SMAD5-AS1, PXDN, BNC2, SOAT1, RNASEH1, CALHM2, ZNF408, APLF, RPL32, BMX, KCNK15, NUGGC, CD207, IGKV2D-30, RPS2P7, GFUS, LINC00908, HYAL2, GOLGA8R, PAWR, TEPSIN, TMEM131, GUCY2EP,
RPS7P11, NUP214, PLK3, RPL7P14, ETF1, CHRM3-AS2, HMGN1P18, TPRA1, MIR4741, DAG1, HELQ, LINC00861, ATF6, SNORD14A, ST6GALNAC2, TMEM115, MIR1254-1, ILF2, ACKR3, FCF1, SLC30A5, TNPO1P2, PRELID1, HNRNPH1, TBL2,
SNORA79, POF1B, FGB, ZNF117, WWC2-AS2, LINC02875, UACA, IGHV1-69, BIN3, LYAR, MTHFR, HYAL4, ERGIC3, LXN, PPCS, HAPLN3, TM9SF2, PRELP, CHD1, STC2, E2F2, CD2AP, ATP10D, DDX39A, HERPUD1,
TMEM9B-AS1, TFIP11, ZFAT-AS1, RAB1B, ACTA2-AS1, GPX1P2, FSTL3, FGF7, FBXW2, FAM180A, HEPHL1, OCIAD1-AS1, ABCC2, PDCD1, EVC, FAM193B, ENOSF1, POU5F1B, CRADD, DLGAP5, GTF3C2, CTBS, SMPD2, HIPK3, VPS37C,
SLFN13, RAB43, CXCR2P1, PABPC1, HSPA5, TRBV2, CDSN, OR1J4, POLE2, MR1, KRT78, GMPS, WDR12, DDX23, SNORD14B, MIR4709, GABRE, EML4, PGLS, UMPS, ITGA11, JMJD8, NEDD9, SEC61B, KRT18P12,
CYBC1, GYS1, OR1J1, SEM1, SNORD46, QTRT2, RPS3AP6, AOC1, SPSB1, CD276, SPRR2F, RBM47, POLR3E, RPS3AP25, TMEM234, TSG101, KRT7, RAB43P1, MICOS10, PPP1R18, SON, SCMH1, MCTP2, LINC02912, TMPRSS11E,
PLA2G1B, CDC26, SNORD15A, ABCA15P, SMARCD2, EIF1AD, KCTD9P2, ZNF865, MALT1, HP, DYNLT4, FOXD2, MIR3652, ZNF581, CTRC, TRBV29-1, HLA-E, TICAM2, ACSF3, RPL4P4, ZDHHC4, PDCD1LG2, STX11, MFAP5, SPTLC3,
ITGAD, ACOX2, UTP14A, RPL28, GPR108, PCMTD1, C6, MOB3C, OR7E99P, NSMCE4A, TMPRSS11D, RPS3AP26, GTF2E2, IKBKB, EIF1AX-AS1, ZNF593, GPAA1, KIF20A, IQCH-AS1, SLC35H1, PPP1R15B, OR2A25, CLPTM1L, KIR3DL3, TMEM184A,
IGHJ1, ZFAT, BAX, THRAP3, ALYREF, CCDC200, IGKV3D-15, POU2F3, ZDHHC20P1, OR52B5P, MARVELD1, ACTA2, MAP3K3, SPON2, IDH1, NCOA4, KRT6A, PTGIS, CYBA, TSR1, BAZ2A, ADCY4, AOPEP, ETS2, NPC2,
GATAD2A, NR5A2, LILRB2, ALDH3B1, IGF1, LYZ, COPZ1, DDX59, SCYL1, TMEM45A, HMBS, LGALS12, HLA-J, IGLJ1, AMMECR1, GSC, PDCD2, NOB1, SLC38A2, TNS1, FHL2, MIR200B, IGKV1-8, CD55, CDK12,
CST2, INTS6, SEC22B, CD302, ESPL1, HNRNPA1P21, RPL29P14, RPL4, ACOT2, RNF135, DCN, ARF1, MYL6P3, HADH, UPK3B, DERL2, TRAV12-2, SCAF4, LBH, PATL2, ANXA10, C19orf48P, TGDS, DNAAF5, PTPN14,
DIAPH3-AS1, YIPF2, TBC1D22A, LINC02584, SLC19A2, PREP, RPS3AP5, ZFHX3, RPS6, GCC1, LAMA2, PRKAG1, SLC49A3, PLSCR2, RHBDF1, PRPF4, TXNRD1, ZNF480, NOSIP, CCL5, TCEA1P4, CD300LB, GAS6, KATNA1, SNAI1,
ISLR, CCL26, KMT2D, LDLR, TKFC, ARSA, HMGN2P28, REEP4, TAGLN, STARD13-AS, CAPN11, LINC00102, HLA-F, IGKV1D-39, EIF6, NSMCE2, CCNB2, NADSYN1, TFDP2, USP53, ANO1-AS1, SEC16A, RPS3A, OR2A3P, EFTUD2,
IGLV3-9, NUP43, ZNF316, NEK8, ERLIN1, RIN3, MIR1539, VASN, RPL3P4, BTBD7P1, MUC8, CTDNEP1, KIRREL1, SMCO4, GOLPH3, MAP3K6, TMCO6, TVP23B, RESF1, MIR4721, MIR7-1, PFN1P4, TMEM147, PHACTR4, SCAMP3,
ARCN1, TMX1, OSMR-DT, METAP1D, COL12A1, ERBB2, CHKB, TRIM27, CNOT10-AS1, LINC01465, MIR1304, GTF2H2, SLC35A2, MIR5193, GDI2P2, ANO1, IGBP1, NRBP1, HSP90B1, TIMELESS, ACAD9, RABEP2, RPS27, TYMP, UBA52P6,
DAB2, OLFML3, NINJ1, DHX15, REL, G0S2, EHD2, RBMS3-AS1, IRF7, CASC9, RCOR1, PPP1R35, IL18R1, CEP55, EIF3H, ZNF431, ZBTB48, SNX9, COLGALT1, OR52H1, ADI1, MAN1A1, CCDC86, C1QTNF6, MORC4,
SH2D4A, IL7, EGFLAM, GRAMD1A, PSMC4, RPTN, FCGR2C, SNORD96A, SPRR2D, BCAT2, FAM86C2P, TRPV4, AMMECR1L, ATG4A, SYDE1, FBLN1, SPRR2A, SDHD, PARD3, TBC1D10A, STX5, ADH7, DNM1P34, ZNF646, CCDC134,
WASHC4, IGKV5-2, MFN1, LINC00243, NONOP2, CLK2, TGM4, EIF3A, DDX3X, NCR1, MIR3918, GRTP1, SETDB1, DUSP23, IGFBP6, OLFML2A, PIAS1, MC2R, VAMP5, MBL1P, ANG, TRAV13-1, DEFB119, RIGI, CD48,
BUD23, MIR1306, PPP1R26P1, ALOX12, TTC4P1, HSD17B8, RGS17P1, RPL36AP15, LCE3D, CTNND1, MTAPP2, HMGN2P19, OR52B6, SRSF4, SF3B4, HAPSTR1, PRMT5-AS1, TBC1D8B, MRPL42, NBPF10, STK16, AASS, MXRA8, SPICE1, UPF3AP3,
MCM9, TRAV30, RPL23AP64, GSDMA, ARHGEF39, RPL3, GOLGA4, SSBP1, GIMAP8, PLIN3, TMPPE, TOX4P1, FMO2, QNG1, SNORD62B, KLK1, RBM42, POLH, ZBTB5, NOC3L, IL32, RBMX, TMPO-AS1, FAM174C, RPL12P12,
EIF2B4, XRCC6, MAFF, ADPGK, RPS15AP10, YARS2, DHX8, KRT223P, ARHGAP18, MSN, PPP1R10, MLPH, PHB1P12, ADGRD1, ATF7IP, ZNFX1, ZYX, LINC00612, APCS, IGFBP5, CLDN24, HOXC9, CCN5, CISD3, CYP2F2P,
TERLR1, FBXW5, FAM167B, TRPM4, PARP16, FLVCR2, HPD, ZNF766, MELK, MLKL, SLC10A5P1, PLCXD2-AS1, XPO5, TRGV5P, SNORD15B, ADH5P4, EPS8L1, TTN, MMP7, TSC22D2, RRM2, TRGV3, CSTA, CYP8B1, RNA5SP395,
OPLAH, SERPINH1, HOXA10-AS, CTAGE9, INSR, ZBED10P, DCST1, PRXL2C, HLA-DRB6, ERMAP, TRGV10, TBX3, TRMT2A, NSA2, HOXB-AS2, SRF, ETFA, RPS7P3, FGA, UNC93B7, SNORA70G, SLC9A8, FAM86EP, LOXL2, TAP1,
TMPRSS11B, C14orf119, L3HYPDH, VAMP8, KIAA1217, SLC10A7, RPL39P36, SLC2A10, CARD16, USP39, IRAK3, APOOL, PTGDR, OSR1, TNFRSF4, RTP3, TM7SF3, SETD1B, PLEKHF1, HLA-K, PGM2, PSMA2, MRPL3, SNX33, KRT8P39,
NPM1P29, UBXN1, GTPBP4, HOOK2, IMMP2L

Gene set: brain
1: The portion of the vertebrate central nervous system that constitutes the organ of thought and neural coordination, includes all the higher nervous centers receiving stimuli from the sense organs and interpreting and correlating them to formulate the motor impulses, is made up of neurons and supporting and nutritive structures, is enclosed within the skull, and is continuous with the spinal cord through the foramen magnum. Also named encephalon. 2: A nervous center in invertebrates comparable in position and function to the vertebrate brain. (BRENDA Tissue and Enzyme Source Ontology, BTO_0000142)
